# KDM5B (lysine demethylase 5B) (part 2 of 5)

Organism: Homo sapiens
Source: TFLink, small- and large-scale evidence

Targets, continued:
ZFYVE16, SYS1, ZSWIM8, OSBP, B3GNT8, FSD1, TARDBP, TMEM179B, MYBPHL, CASS4, SPTA1, AHSA2P, UBXN2B, TRIM55, PYGO1, SLC35E4, FAM174C, EN2, CST4, PARP8, CWH43, ADAMTS16, H2AC14, PDGFC, GCNA,
GPR176, BBS1, TMC8, KLHL27, CYTH2, YEATS2, CYP2B6, STK31, CRB3, TGIF2-RAB5IF, SLC9C1, RO60, HLCS, TRIP13, ATOSA, CCDC120, KCNS1, AMACR, GPATCH4, CD82, MAPRE3, APLF, C2CD2, AGBL3, BOD1,
TAS2R1, HPCAL4, ANKS1B, AURKAIP1, SDC3, CPTP, PKIA, CBLN1, MRPL54, NFE2, H2BC21, SIPA1, GNAI3, SEMA5B, F8, SLX9, CORO2A, ZNF205, FAM156A, PIP4P2, DYSF, QPCTL, FNBP4, WNT9A, FIS1,
BAZ1B, CLK2, COPE, NOVA2, AKT2, ARPP19, ZNF490, LENG1, COMMD7, MARS1, TMEM121B, NKX2-5, UBE3A, ASNS, PLXNA4, KAZN, MOB3A, LGALS12, TBX19, TPCN2, POLR2D, GBP5, GNG4, AGPAT1, SEC16A,
DCUN1D3, BHMT, SMC2, TRIM17, SDHAF3, IFT46, TMEM18, EPOR, IRS2, TCFL5, PCLO, SIX2, BABAM1, RPL23A, P2RX4, RAD18, STAT3, DISP3, DTL, RPL27, LRRC49, TLR9, DDX49, MC1R, GPSM1,
CCDC175, ADHFE1, NEUROG2, SELENBP1, KLF5, ST6GALNAC1, CDKL3, PANK4, TRAJ59, NUF2, CNIH1, MINDY1, TVP23A, TECPR2, RPS13, LMO2, DDX24, NUTM1, DNALI1, JMJD8, ZNF649, SCGB3A1, ZNG1B, TNK1, BTBD6,
PAOX, PNMA8C, KANK2, NBEAL2, VPS41, PREX2, TMPPE, FBH1, POLQ, SDK1, STX12, GMPR2, SPAAR, CNIH3, PCDHGC3, LYPLA1, CFL2, IGHV1-24, PDCD10, DDX39A, FBLN1, TRPT1, MTX2, RNF130, SERTAD1,
MLLT3, MSRB1, ZNF34, PIN1, MCTP2, GLT8D1, DNAJC25-GNG10, ZNF507, ACAD9, ECH1, CHRDL2, FIBP, SHH, CBX5, SCN4B, HOXB4, SLC71A2, SMAD5, TIAL1, RIDA, COG2, DYRK3, PAX6, ATP6V1B2, ATP11C,
BRSK1, GFOD1, SSH2, LYPD6, RBM3, ZIC3, PRKAR2A, IL23A, CEP55, ZDHHC14, SLIT2, AGO4, TMA7, GALNT5, NUP43, RPS6KC1, TRIM35, CDHR1, METTL13, THAP3, WNT10A, ENOX1, EFHB, SMIM10, PLAAT2,
OBI1, ACVR2B, ZNF223, ERFE, NAA38, NT5C, PHACTR4, POP4, ZNF217, ABHD14A, TOP6BL, EDARADD, HECTD3, SLC27A6, MYB, FPR2, CCSAP, PLPPR3, PPM1B, ATPSCKMT, GNAZ, LRBA, FAM218A, IL13, TMCC2,
ATP5IF1, PLA2G4F, DENND2D, RIN1, CDH20, SPATA20, LMLN, ABL1, FGF21, CHM, TNC, SNX29, BAHD1, DEDD2, CEP295, ZNF22, NUS1, LRRC38, ISG15, EVI2A, CDC42EP3, TAF10, EARS2, PRRX1, TMEM41B,
MFSD12, IGHE, TST, PCP4L1, DERL1, USP4, KIAA1549, SSUH2, LRRC27, GBP2, IRF9, PIK3R1, ZBTB41, ESYT1, PRNT, MAP3K1, TTLL11, MICAL1, TTLL12, DMPK, MYL5, RPGRIP1, DSN1, COBL, TALDO1,
VWA5A, RAB3IP, KLHDC8A, EGR2, HOOK1, A1BG, SH3TC2, NDUFC2-KCTD14, FMNL2, CCDC138, CARF, PAIP2B, NOMO1, GAL, CXCL1, ENTREP2, TRIM47, COMMD3-BMI1, TNRC18, SCAMP5, RAB6C, TMEM260, SLCO2B1, TEX14, HEXA,
QRFPR, BLTP3B, RNFT2, DIP2C-AS1, PHAF1, SPATA24, PLVAP, INPPL1, SYPL2, NLN, GHR, PRIMPOL, FCER2, PODXL2, COPRS, PLK4, VCPKMT, LY86, FYTTD1, RETREG2, PHKG1, ARPC1B, H2AJ, KRT77, GLOD5,
ZBTB5, OPHN1, PRSS22, RNF40, TMEM271, NTRK1, LYN, C10orf62, KRT36, ROPN1L, KRTCAP3, GABRE, RAD1, FLNA, RUSF1, FAM120A2P, C9orf78, SYT16, HOXD12, TBC1D8B, RPUSD2, MYC, DOCK6, OSR1, RHNO1,
PLXNB3, GIPC1, TMEM272, HIGD2B, DST, SMIM26, NBPF26, CHCHD10, CIDEA, AZIN1, APOBEC3B, DPYD, RNF169, PRAG1, SUV39H2, INO80, RNF19B, FANCD2, IPCEF1, FOXI2, ADGRE5, ARFGEF3, SUPV3L1, MRPL58, KHDC4,
TUSC3, ZNF761, BLM, DUSP12, SIRT1, UTP6, RBCK1, NCAPG, CLDN9, CELA1, RFFL, BUB3, MARCHF5, PCBD1, RAC1, DPYSL2, ZBTB48, TMEM171, PHKA1, SCGN, R3HCC1, DNAJC18, GPHA2, ADH5, AMOT,
TMEM263, LRRN3, ASCC3, KIFC2, MTMR11, TCF7L1, C2CD4C, PTTG1, CCDC180, TBC1D5, CHI3L2, CASP3, ZFYVE28, PTPN6, RPL7L1, ARPC5L, GIGYF1, TMEM65, PNPLA6, TOMM40, TMEM243, POLR2B, MOB2, RNF24, FANCG,
NOPCHAP1, KIRREL1, PARP9, TUBGCP5, SLC39A13, ECM1, TMEM120A, MSANTD2, TRIM14, SLC27A3, GCC2, TRAJ10, SDCCAG8, TEX53, LOC441493, BCL2L2, ATF6, TMEM129, DEK, KNOP1, CENPS, FOXL2NB, ZBTB20, SKP1, C10orf71,
CT83, BLOC1S3, PCYOX1, IMPA1, CFAP299, VWA8, NMBR, CNN2, TMEM9B, GYS1, TYSND1, NNAT, UCHL3, SLC35D2, SLC9B1, PIGG, INF2, TCAP, CCDC38, COX17, LACTB2, LZIC, GLIPR1, PIGF, CCS,
ASCC1, GTSF1, U2SURP, MAPK8IP1, ARHGAP15, ETV5, PCNX2, SF3B4, PDZD2, NOP16, LCN6, CANX, CAPN15, KMT5C, PPP1R3F, LCP1, CENPI, RFXANK, KRIT1, AP3S2, C5AR1, LYRM4, COPB1, UCN, KMT2D,
PRR11, NRIP1, NRAS, NLRP6, ZNF592, ABCB1, ISCU, LPP, ZNF385A, DCAF16, XPR1, PATZ1, BRMS1, S100A14, CAMLG, FOXI3, MTO1, SEPHS2, NLRP12, TENM3, HSPE1, H2AC21, TYR, KBTBD3, XPNPEP1,
MEGF6, FOXN3, SHISA7, HOMEZ, RNF14, ARL5B, SLC25A44, ZNF766, C1orf198, ECSIT, KIF4B, MAP3K5, MRPS7, APOC1, RWDD4, FAAP100, ITGA2B, ZNF689, RXFP3, SLC24A3, FBXO36, FANCC, TMEM247, IWS1, CLEC16A,
CDHR5, CCNI2, SEC61A2, HAGH, SLC4A2, SDHB, DLL1, TFAP2B, CDK4, TMEM130, ADIPOQ, IGSF3, PTRH1, IL10, PBX4, IFT38, MAMLD1, EIF3E, PYCR2, TSSK3, INO80C, SIRPA, ERF, GJA3, TMSB4X,
NAV1, NCS1, KCNB2, CHID1, YBX2, USP38, ACP6, SMOC1, CPT2, HSF2, SPRED3, RBM20, MAPKAPK3, RRAS, ARHGAP10, SYMPK, URB1, ZNF277, CPLANE2, M1AP, ZNF776, KRT78, ABAT, RPH3A, SLC35E2B,
SELENON, RNASE8, MAP6D1, FAM227B, CLTC, GPR63, C1RL, CNTD1, ANXA8L1, PSME3, KCNQ1, SOS2, IGLV1-51, DTWD2, DHX35, C1orf74, BLOC1S5, XIAP, TRIAP1, LILRB3, H2AC20, CACNG8, RNLS, NCR3LG1, CISH,
SMIM10L2A, MANEAL, PIP4K2B, WBP2NL, AMH, ABTB3, HECTD1, THOC2, CCDC33, MIOX, TIPIN, CREBZF, MS4A14, PRC1, ATG4B, GDAP2, BCL11B, CTNNA3, BAG4, CPNE9, AKNA, SPIRE2, ELF5, DOK6, RELL1,
ATP8A1, PPP1R8, CDH2, WTIP, GAR1, LRPPRC, CWC22, CPT1B, SEMA4F, FUS, BACE2, EXD2, ZIM2, TRIR, CCND1, NFYA, SALL1, CPLX1, EFEMP2, RP1L1, CTSF, FSAF1, GTF2I, PRDM1, CHMP2B,
MRPL27, ELL3, TMSB10, CARD8, SLC17A9, FAM174A, HCK, RALGDS, CA4, PMPCA, MDK, CSGALNACT2, ZNF680, MYL12A, STKLD1, SRARP, EIF3H, ZBTB11, IFITM1, ZNF682, ARID4A, SLC5A3, SDCBP2, STX19, SKA3,
SRPK1, THRAP3, AREL1, ZFHX4, C11orf24, ZNF343, SPON2, COPS3, CIB4, GPR17, ADAM28, HYCC2, RSL1D1, SETX, PSTPIP2, IDUA, SLC25A19, SEPTIN7, NOTCH4, ZNF621, SLC7A4, RCSD1, CYSRT1, OLIG1, SRRM1,
GRINA, ALKAL1, PROCR, PCGF1, PLA2G4B, MSANTD3, ZNF395, TMEM97, NAP1L3, ANAPC5, ANKRD20A3P, RBBP9, RBFOX2, EVPLL, CHIC1, TCEA1, HSPBAP1, RABGGTA, VGLL1, SARAF, TWIST1, ABHD16A, TCL1B, ERVMER34-1, NIBAN1,
RPP21, PCCB, NRSN2, SH3BP1, MOSMO, CXCL2, INAVA, PACS2, CNOT6L, ZFTA, DMRTA2, HEXB, METTL23, PCDHA1, SLC35B4, TSLIG3B, SATB1, ZSWIM3, SNAPC4, PTPRE, RASAL1, CYP2F1, SCRN2, CLPB, SNX17,
TIPRL, ARHGAP12, CENPC, DNAAF10, POU2F2, LTB4R2, NFKBIA, SBSPON, FLAD1, PECR, NCBP3, MPPE1, CCL27, CAPN9, EFNA2, ZNF793, MAT2A, JAZF1, CD99L2, TH, KCNAB1, BCL2L12, CRYGS, TTBK1, PDE4DIP,
KLHL35, PRPF3, CCNC, NUDT14, CERK, TIMM23, GATA2, XKR9, PER1, LLGL2, IL7, FN1, SLC25A21, DTX3, ENGASE, GLYATL1, RGS10, EVL, PRR18, BCKDHA, CCNB2, AVPR1A, DCUN1D4, ZSWIM1, ZNF354B,
FNIP1, C16orf86, C19orf73, PITPNM3, SUSD2, ZNF326, ZNF804B, ACTN2, CMAS, ZNF596, GPR87, SRSF5, SMARCAL1, ATP1B2, AVEN, TICRR, CELA3B, SPP1, TNS3, AKT1, STMN1, VPS16, G6PC3, EPS8L2, SMYD2,
BRME1, ZNF792, ACOT9, DLG4, SLC10A7, ICA1L, HPRT1, SKIC8, PACS1, ERRFI1, FOXA3, ZNF253, ARFIP2, SYNE4, GLIS1, TFAP4, MNAT1, COL4A4, PKD1L2, CYP2W1, ZFP91-CNTF, COX18, GEMIN5, LCN8, ZRSR2,
PRSS41, NFIX, ZNF556, NOL4, MRPS18C, PPP6C, IRF2BP1, TSNAX-DISC1, HPS3, NMRK2, CALCOCO2, DNAJC25, PRSS27, ALDH3B1, MAPK8IP3, MEX3B, CCDC6, PRELID3B, MARCHF3, NIPAL2, ZSCAN1, LSP1, SFRP2, MYZAP, CLINT1,
DDIT4, PF4, JAG2, ZNF251, KIAA1755, IFT172, PISD, SFR1, PITRM1, CEP68, VEZF1, ERAP2, EXOC3L1, PDE7A, KIAA1549L, FAM184A, TRIP6, DKK1, NT5E, ESD, FSCN2, FATE1, P2RX6, CCDC51, PIN4,
GNAL, UBR7, ZNF653, ZNF414, KCMF1, SPO11, LRRC32, ZNF845, ABCD4, RFT1, SULT1A1, FREM2, GNA14, KIAA1586, MED24, FTL, GPR143, MIF4GD, CEP120, EIF5, USP28, HEMK2, BOC, CLDN24, C18orf21,
KIF21A, GPC4, AP2A2, RAB39B, CABYR, ADAMTS9, GDF9, NIPSNAP1, GSTP1, GET3, DHX33, PTPA, SYT7, STAG2, MYEOV, ACER2, SBK1, DCTN5, SEPTIN8, HRH3, CFAP410, EOLA1, LGALS9C, PODXL, TMEM59,
POFUT4, FLYWCH1, CADPS, ETFB, TMEM158, CLIC5, S100A13, MYBPC2, INTS5, EMC7, PRRC1, PTPRN2, EIF2B3, GABARAP, AKIRIN1, PUSL1, KIZ, TMEM185B, YJU2, SARS1, FGFBP2, PET100, NOS1AP, C1QTNF5, TTC32,
ATP5MG, TIMM22, PGM2, SMARCC1, CEP104, SLC25A23, CTRB2, PRR14, RPS17, CTIF, SAP30, VTI1A, MPLKIP, FGD6, PGP, SNX21, MEA1, POMGNT1, CALCB, PARP12, MCTS1, BSX, CYTH1, FOXO6, TMED1,
L3MBTL4, PPP3CC, RNF13, BTBD7, CDK20, TOX, GPX3, CRLF1, LRAT, FOXK2, R3HDML, SAP30BP, TENT4B, FSTL5, KMT5A, RPAIN, IFIH1, CLTA, CRISPLD1, WBP1L, APOL6, NOXA1, IFT70A, CSF3, POU4F2,
TNIK, PLA2G3, IQCH, PUM3, ABCC4, ZNF695, SYNJ1, PVR, RBM26, MTHFD2L, PPIA, CCN5, RAB35, RNF170, POU2F1, PRKCZ, ABHD16B, DENND4C, MMP24OS, TLX1, HMGN2, MCC, OR51F2, DCAKD, SPDEF,
ELF3, ARHGAP45, POU2F3, CCDC181, SLC16A2, RHAG, C2orf42, TAF5L, COL21A1, PAIP1, ZNG1C, NUPR1, NOVA1, CUX1, BBX, MEIS1, SUMF2, PSMD10, ASF1A, TMEM167A, GAD2, ZNF100, F13A1, MCM10, ZDHHC16,
CCHCR1, ARIH1, PCM1, CALM2, PGAP6, CHSY1, CHD4, MAGEB4, AMMECR1L, SPI1, PBX3, PRRT2, HAUS7, ULK4, CA10, FRK, SEPTIN2, CFAP184, ERCC4, ADCY9, SYCE2, PKIG, TP73, MRPL50, PHAX,
CERS5, PIAS1, ACLY, GIN1, ZNF585A, NANOS1, TOMM22, CSK, ATG2B, FAR1, CD300LG, KDM1B, WDFY2, ATF7-NPFF, ERLIN1, PNLDC1, ZNF506, GANAB, ID4, UQCC1, HIGD2A, PPP1R2, TRBV13, GALNT16, KBTBD7,
KLHL11, TTC6, PERCC1, CLN5, AGFG1, ATAD1, RIOX1, SART1, LRRC1, TM4SF4, NUFIP2, B9D1, ROGDI, ECE2, SLC44A1, ZAR1L, GPER1, BID, CCDC3, RBM10, DPYSL5, CCDC39, KICS2, CCDC88C, CUEDC2,
UBP1, TCOF1, CACNA1A, ATRAID, PCDHB10, KLF13, REEP6, COXFA4L2, SNED1, COX20, SVEP1, CMTM3, PIK3C2A, RIOK1, POLN, GRPR, ADAM22, PCSK7, BUD13, ONECUT2, JPH2, DHX37, NPR3, FLACC1, ZBTB44,
SMAD2, ZNF250, SMARCA5, POU5F1, CDC27, SCML1, N4BP2L1, SLC17A7, TANGO2, TXNL1, RNF151, SALL2, LRP12, GPR108, ACTC1, KLHL38, ZC3H6, NDUFAF2, NOL9, HRH2, TMEM141, SSR4, NPC1, CAMK2N2, RCOR3,
GON4L, TEX55, GRAMD1A, NGRN, TMEM106C, KCNJ11, YDJC, OSR2, ROPN1B, NETO1, C10orf67, CAMK2A, UNC5CL, CCN4, PCDH19, BBOX1, PFKL, MOCS2, KCNN2, SS18L1, MFSD11, PDLIM5, CHERP, H2AC7, RAPGEF5,
WNT2, ATG4A, SMAD3, RAD51AP1, NINJ1, ATP2A1, SMG9, SSC4D, OAT, ANO7, SLC9A4, ACTMAP, CSF1, NBPF9, SAMD14, PTGER3, CES3, CCSER2, ZWINT, ACTR5, KHNYN, TFF2, LRCH1, RCN3, PTGER4,
EIF4EBP2, HOXA5, PIP5K1C, RBBP5, TNNT1, PHB1, CDCP2, PDPK1, RNF144A, TFPI, CD2BP2, NCAM2, LRP2BP, C6orf136, CD6, THUMPD2, MED14, B4GALT4, PLEKHA4, PPP1R1A, RHBDL3, TMEM203, MIS12, MPHOSPH6, METAP1D,
TTC22, RAB13, ANKRD35, ZFP28, CHMP1B, PNCK, CYREN, TUBB2A, CYLD, ZNF417, SRPK2, NGF, NMU, OAS3, XPA, C17orf113, TADA1, ZBTB43, ZNF875, MAPKAPK2, USH1C, TESC, ARHGEF9, ZNF394, CLXN,
BTN3A2, H2AC6, SOX5, ALG11, GOSR1, DIPK1A, MASP2, GTF2F1, MCUB, ALX4, NEK2, MRTFA, DUSP1, SRGAP3, DOCK10, BCO2, ZBTB39, CCDC183, ITSN2, AKR7A2, DCSTAMP, HDLBP, KLF6, XPNPEP3, TCAIM,
ALDH1L2, THAP12, ST6GALNAC3, RSRP1, NR2C1, PNRC1, PXYLP1, MSR1, RRP15, TLN1, MAGOHB, POLR3GL, CIITA, SLC35E1, RASGEF1B, COPG1, CALCA, USH1G, HERPUD1, CHD8, NOP14, ATG9A, CFAP263, GALNT10, CBFA2T3,
KREMEN2, CD200R1, UTP25, SENP5, ANKRD24, PHACTR3, RASIP1, ZNF112, SEC62, CHRNB2, TYW5, RTL8C, DPYSL3, GMNC, GPALPP1, PRRG2, DLAT, OLFM4, STRIP2, RBM6, THSD7A, WNK4, MARK4, RHOBTB2, GAS7,
LARP4, VEGFC, CX3CR1, CDKN2AIP, IGLV3-21, SCAMP1, SRXN1, PKN1, GNPDA1, CDK19, NQO2, RPRM, BCL6B, GNAI2, KCTD8, PHF23, MLST8, KHSRP, B3GAT2, MTNR1A, RAG2, USP7, VN1R2, SETD9, NFASC,
EEF1G, ELP2, SLC25A40, NCKAP5L, MCM3AP, TMEM154, FGR, SLITRK3, BBS2, CHMP4A, GFM2, SHISA6, CCZ1B, BNIP2, ANKZF1, CALB2, SHC1, FAM3B, MED19, SNRPE, IL11, GLRA1, PPP1CC, CDKL5, ZC4H2,
SFT2D3, RNF138, UVRAG, RASA3, TENM2, GALNT4, ZBED6, CCL17, SRGAP2B, MMP2, CFAP126, MTRR, DEF8, APOB, NTAN1, REPS1, SYN3, NSUN6, TGM5, PLAT, THNSL2, MSL2, SACK1E, ADISSP, CHLSN,
TULP3, MICALL2, GP6, NDUFB1, ACTR2, LIN28B, RPS3A, PPP1R1C, TMEM190, LSM11, ADIG, GPR158, ACAD10, CRYL1, SH3GLB1, ZNF567, OTUD3, NHEJ1, HBEGF, CENPN, ATP7A, TRBV20OR9-2, PLA2G4D, RBFA, MAP4K5,
ZNF675, ARAP2, UFL1, NSDHL, SH3BGRL, XK, CHADL, IL17RA, GLCCI1, IKZF4, SLC35G2, POLD3, PLIN5, RPL17, RGS9, LRRC75A, MAJIN, HUS1, DUOX2, ACYP2, IQANK1, SV2B, TM9SF1, DNAAF4, PSMD2,
SPOUT1, RBM38, TDP2, BST2, CPSF7, PRKAR1A, DNASE1L3, SUPT3H, PIGB, C1QC, CDT1, CBL, PDLIM2, CHRNB1, TUBE1, NKIRAS1, MYL11, SELENOW, ASH1L, ITGA1, TTC8, SHPK, FBLN7, GPR68, ZNF226,
DENR, BAALC, MAD2L1, CELSR1, CDH23, DAAM2, NPR1, FAM78A, TSC1, IFT54, SLC13A4, NAA50, SPTAN1, ZNHIT3, GPC5, HGFAC, LARP7, MTX3, DPEP2, RIBC1, SERPINI1, ZHX1, UNC119B, PLEKHO2, ZFYVE9,
HMGA1, EGFR, ANGPTL2, MYL12B, WDR48, DPH3, FBXL17, SLA, VPS4A, AP5Z1, PITPNM1, ATG2A, SFT2D2, ACAP2, ZNF583, DUSP26, TSPAN12, MRRF, AK7, EFCAB14, TMEM51, ZNF195, FAM120A, SRD5A1, BPIFB1,
PDE2A, RTL9, RPTOR, TMEM233, NGDN, LRRN1, CACNG6, MISO1, RALGPS1, GPR135, RTN4, BAIAP2, LMF2, FOXJ1, NBAS, PAFAH1B2, NCBP2AS2, CMC1, RAB3C, ZBTB18, KCNH6, RAB30, NIPA2, MUC3A, TMED10,
CTNNA1, ATP6V1E2, BAG2, MTCH2, ABHD12, TESK2, HIVEP3, GDPD2, SIPA1L3, HOXB9, LZTFL1, PLLP, SLC41A1, NEURL2, APEX2, DLG3, DDX59, SRA1, CREB5, NAGLU, KCNIP4, DUOX1, CDX1, TMEM182, KHK,
SNX31, ZNF625-ZNF20, TCTN3, MOV10, PRPF39, H3C1, HMCN1, POGZ, NUAK2, BORCS7-ASMT, SUPT7L, FAM216A, SLC39A8, TRIM23, ABCA5, MTNR1B, SHROOM3, DOHH, ST3GAL3, AKAP17A, BTAF1, SECISBP2, LASP1NB, ADCK1, BMP6,
LDLRAD4, TP53RK, CCNF, PLXDC1, SDR42E2, ZNF444, HNRNPA3, ASTN1, CDC123, TRIM59, BBLN, ME1, CPNE8, SLC61A1, UGT2B11, FMN1, HNRNPUL2-BSCL2, COQ3, CDCA8, DNAAF8, ZKSCAN8, SLC2A9, EIF2B5, LRRC57, ANP32E,
LOC102723971, CCDC28A, MRPS6, GDF7, DPCD, PAN3, NSD2, SREBF2, NHS, L1CAM, DACT1, ABCD1, EIF4G2, RTEL1, LHFPL6, HSD11B2, THOC6, C18orf54, ZNF180, SNTB1, PROSER3, DEUP1, AGMAT, C22orf15, CHD3,
TMOD2, SAE1, MTIF2, VIPR1, SSBP3, KCNMB2, CST6, ASTL, PPT1, PTPRT, CYP27C1, HMGN1, IGFL4, CSTF3, QDPR, ECE1, RABL6, UBE2C, NISCH, BEX2, CPNE5, RNF168, ZNHIT2, SYNM, MAP3K13,
DDX42, FBXO9, CAV1, CA9, SHCBP1, TDP1, GREM1, FAM114A1, KANSL1, DICER1, BLZF1, RERG, LUZP1, NEDD4L, ERO1A, PPM1J, RPL26, ADAM8, TMEM107, CYRIB, EXT2, KLK4, A4GALT, TAAR6, TKFC,
C6orf62, PAK2, LPGAT1, GLTPD2, RPL37, MICOS13, POU3F3, SUMO2, ADAMTS6, BEGAIN, CFAP70, DDX31, KNCN, AHCTF1, LEP, PLOD1, DPY19L1, CFAP54, TIMM44, TFCP2L1, NCOR2, SFXN2, SHLD2, HAUS8, GOLGA2,
CEP57, FASTKD4, HCN2, LNPEP, VANGL1, MBLAC1, MAPK11, NLGN4Y, SLC6A6, PIF1, FBXO46, TRAPPC5, SACS, NCK2, RBPMS, PAPOLA, RGS14, GCNT1, FAM228B, STARD9, FGD1, CLDN6, PLRG1, PDE9A, WIPF2,
FKBP5, SLC11A1, MAP7D1, GP9, HOXA13, FAM180A, CDK2AP2, LRRC4B, COPS8, DEPDC4, POLE4, CDH24, TIGD4, GMPPA, GCKR, DCP1A, VLDLR, CEP170, SERPINB1, ARGLU1, TMEM98, NR2C2, LRRC73, DNAH5, OXLD1,
ZNF558, YY1AP1, HMGCR, PRPF6, DEFB133, DDAH1, ACTR8, ZIC1, ZNF576, CYP20A1, GGTLC2, FAM193B, NAA15, RAMAC, TUBA1B, OTOG, EFCAB12, DGKH, NBR1, CPNE7, MTARC2, MRI1, PRKD3, GRB14, TTC39C,
TRAV13-1, HOXC4, RAB39A, NFIL3, DDX11, ADGRB1, DNAJC17, HHIPL1, RASGRF1, GMFB, ATP6V0D1, ZNF607, ZSWIM6, ANKRD66, KCNK1, NID1, CFAP298, P4HTM, LUC7L, AHI1, NAP1L1, HADHB, RAB26, CFL1, MRPL16,
MED6, ZNF404, SLC29A2, PPP1CB, ANKRD26, FAM3C, B2M, SLC25A42, QSOX2, APOBR, ZNF420, NOL10, PIGW, MKRN1, TMEM269, ZNF555, ANXA2, PKNOX2, TACC2, TSTD1, SPATA4, TMEM170B, SYT8, MPDU1, NPM1,
ZNF563, PTGDS, CNTNAP2, REDIC1, LPAR5, IZUMO2, TULP2, MAPK7, OPA3, RXYLT1, HNRNPL, CCDC83, KCNK3, CMTR2, TERF2, GAST, ALDH3A1, MBTD1, BET1L, ZNF320, ZSWIM9, HIP1R, CHAF1B, ZG16, APP,
AKR1C2, LAMTOR5, MCM8, ZIC2, MLLT6, TNFRSF4, RBL1, RXFP4, PGM2L1, TULP4, RELCH, ZNF827, GTF2H3, USF2, TCTN2, AGAP2, BOD1L1, HIPK3, NKRF, ANGPTL8, TJP2, SEPTIN1, KLHL10, QTRT1, NEURL4,
SLC35A2, RRM2, SELENOF, PPM1N, FAM186B, C3AR1, SNUPN, RRN3, AXIN2, PCDHA13, RAB27B, ARHGAP4, CAPN5, IL17RB, ZNF566, MED8, EAF2, VPS51, NFE2L3, OR51B5, PSORS1C2, MAP2K7, DCLK2, GAPDH, MTHFSD,
TNFRSF1B, MMP25, PARP11, GTF3C4, ACE, WDR7, PPIL6, RBFOX1, RBM15B, TBCCD1, SCLY, C16orf95, PRDM16, C6orf141, TSN, ATXN2L, MGST2, YBX1, HMGCL, PELP1, LMO4, MBOAT2, MCM6, UBE2K, MYBL1,
PRRC2C, NOSIP, PIK3R2, HOMER3, ANO1, SUSD3, TAPBP, ATP12A, TMEM108, ZNF493, WDR62, NAT14, FAS, SLC25A12, CREB3L3, PDE3B, CIDEC, RPA2, TMEM177, GCNT2, LIN9, CNGA1, CCDC102A, PDZRN4, AKAP5,
CDKL2, RPUSD1, KCTD5, NME9, C19orf44, ACSS2, ZBED11, IGF1, PRPF19, AP2M1, SOS1, KLF16, ZNF518B, WASHC3, THAP10, ESPNL, TNFRSF1A, AFF3, DHRS1, ENG, PALLD, ABCB7, FN3KRP, LRRC8C, OSBPL1A,
CCDC137, SLC24A4, CUL2, ARHGAP30, JAGN1, REV1, CPS1, SORBS3, CCDC177, NECTIN1, TRIP10, LIPG, SACK1A, FARP1, SEMA6B, CDH7, PLA2G4C, ENTPD5, PLS3, ENTPD8, SEC14L4, GOT2, FXR2, RPLP1, TUBB,
AP1AR, FAM133A, HEATR5A, CACNA1G, MBD5, ZNF85, CFAP53, MSLN, CD83, HSD17B7, DROSHA, SLC27A4, AKR1D1, SETD6, NCDN, UBE2E2, HINT1, SMKR1, CTAGE1, ELAVL2, LAMP2, EPB42, NSL1, ATIC, UBXN2A,
ARF3, DNAJC28, NQO1, MS4A6E, CALR, OXSM, UBXN8, PTGES, PRSS12, MRM2, NFKBIB, ABHD12B, IL10RB, SMARCB1, USP10, PTEN, KSR2, ZNG1E, KRABD3, TMEM11, PABIR1, SORCS2, PRMT7, SCN3B, ATF1,
KCTD21, CD22, STARD10, PRKAR2B, IGLV3-16, ELOVL5, BHLHA9, YPEL3, SLC22A11, NEO1, HSPA4, ODF1, GOLGA1, TUBG1, MGP, CARHSP1, NODAL, PLCH2, AKAP8L, C9orf72, TTI1, SUOX, GABPA, SACK1G, SALL4,
RNF212B, MESP1, UBA52, HOXD11, CREG2, REXO1, SCYL3, MAL, ANTKMT, LAP3, N4BP2L2, CKAP2L, VCPIP1, DDX60, FAAP20, ERLN, SVIP, CLCN6, ZBTB38, RNASE7, THEM4, TOR1B, PGAM5, FAH, FBXL16,
IFT27, SLC39A3, C1orf87, GMPS, DYNLT1, PLCXD2, LAT, KLHL32, IFI27L2, GNL2, FAF2, PNKD, CYP26A1, MZF1, UPF3B, RIMS1, SMC3, SRSF7, TLL2, KIF2A, ZSCAN9, ICAM2, LRRC7, GGT1, PSME3IP1,
PHLDA3, OGFOD3, MCL1, GIMAP5, TAF1B, ANKRD17, SMIM12, ISCA1, NUDT18, MVP, HAX1, GMPR, SCIN, RNF114, FKBP8, HTR6, PPP1R14D, AIF1L, TMEM123, GLRX5, STX7, C3orf49, GPAT4, HOXA11, KLHL24,
PRKX, UBR4, PLEKHO1, MAGED2, DARS1, MOV10L1, CCNL2, PLIN2, NOXO1, SEM1, MTHFD2, RLF, PIGZ, KRTAP7-1, ZNF710, EEF1E1, PRR4, GPHRB, KIAA0040, TGM1, SEL1L, HOXD1, CAPN14, ROBO3, HSPB6,
UXS1, TDRD15, APBA2, MYT1, WDR41, DRC10, CRTAC1, RPS6KA6, PYM1, C19orf47, ABTB2, GPKOW, BICDL2, UBXN7, MIDN, STARD7, TMEM140, SLC6A16, SRRM2, KIAA0825, MED31, GSDMC, DNAAF19, CNOT6, METTL14,
POU2AF1, PANK2, HYPK, MEGF11, ANXA3, ZYG11B, FXYD6, UBXN6, CRNKL1, MTHFD1, SNX27, CAVIN3, EXOSC8, CCDC12, CDK3, ZNF852, C4orf17, YOD1, CTSA, ZNF510, KIF15, UBE2L3, BCL10, POTEH, TRPC4AP,
APBA1, SHISA4, ADGRD2, ROBO2, NFKB1, DISC1, PLEKHG2, SAP130, ENPP3, PLAG1, GPATCH1, DNAJC1, SPATC1L, LSM5, CBR3, ATP1A3, CHKA, GOLGB1, SHPRH, YARS1, ZDHHC1, PCDH9, SUB1, ZNF738, CIMIP2C,
ZNF606, GSTO2, PYCR3, TTF1, METTL16, CYBC1, DNAJC21, MAN2A2, SCRN1, ASNSD1, AP2B1, NT5DC1, MAD1L1, CIMIP2A, LARP1, MOXD1, CLEC11A, RFPL2, MAGEL2, NRIP2, IL40, ARHGAP21, ATG10, RANBP17, RAB11A,
SEC63, RBM5, CTHRC1, GREM2, USP34, SYCP1, UIMC1, BZW1, TPD52, ZNF138, IFIT1, RGL1, RNF128, TSFM, CPEB3, DMXL1, CGB7, MAFA, CSTF2, PNPLA2, ANG, RNF25, CD81, PAQR7, SPATA7,
RUSC1, MED4, FCF1, DGCR8, TSPAN7, SLC20A2, AP1G2, APEH, ATP6AP1, AOX1, ACOX3, HDAC1, VPS13A, C11orf97, SUN2, VXN, CLCN4, ANKRD18B, EID1, LAMC3, JUND, INSRR, ACVR2A, ZNF77, PAX8,
GAS2L1, CYP27B1, LATS2, KIF13B, TMEM26, POLR1C, OSBPL10, LRRC25, ACTA2, HRAS, RTN4R, HEG1, CDC42BPA, UBE2E3, GRIN3A, LIF, ZNF302, GABRA1, NT5DC3, SPSB2, RNASEH2A, NHLH1, HTR3D, FBXO2, MAGEB2,
CAMK2D, SCO2, ZNF615, SLC25A39, SAMD13, BDNF, CRACR2B, IL18R1, CPEB2, SPACA1, CADM4, TMUB2, DRC1, TMEM95, ZNF774, SH3PXD2A, CBLL1, SANBR, SIN3A, PALM3, SEC13, ZNF248, MTRF1, CIBAR1, DCBLD2,
PGAP3, POLR2F, ERMP1, SLC30A5, NFATC4, ERV3-1, TRABD2A, ZNF597, UHRF1, NTNG2, LIMD1, TSPAN33, COG3, FZD2, ITGBL1, RNF123, SMS, CHN1, RNF182, HDAC10, CCDC28A-AS1, IGSF8, PIM1, GTF2B, PIGL,
CBR4, SOWAHD, EIF4H, RFLNA, PTGIR, INPP5K, GPR160, GLI3, GAS1, MED21, CLN3, PRDM15, SAMSN1, RWDD1, TRAF7, ABHD10, DAD1, JMJD6, ZNF724, ATG7, URB2, COX8C, PIGN, IKBKB, EPHA10,
NDST2, GMDS, COMMD6, BIK, EIF4G1, TTLL10, XPOT, ETV1, TAF15, TSEN15, ZNF614, RASL11A, ZNF443, AHCYL1, FCSK, PLEKHB1, SLC19A2, ADGRA3, GPC1, NDE1, IL1R1, CHST15, RHOG, NUDT2, SMTN,
SCCPDH, SEZ6, EPM2AIP1, SLX4IP, TNFRSF9, SEH1L, FZD6, PKMYT1, PDK4, TMED3, UBA5, STAC, PI4KB, LMTK2, AKAP10, CIMAP2, MRPL11, TMOD3, CNNM2, PPP2R1B, PTGIS, NHP2, KCNJ4, NKX6-1, POPDC1,
DLGAP5, GJD2, OXSR1, GRK2, CARD19, NEK8, SIRAL1, ZCWPW1, TMEM216, SCARA3, TNFAIP8, SMARCA4, C3orf36, ANKRD2, OCIAD2, CLIC1, SCARB1, CASP8, PHLDB1, TMEM160, PELO, AK6, VWCE, CPNE3, JAKMIP2,
USP46, EDF1, FUT2, DCAF4L2, ENOPH1, SPINK4, SLC30A4, PDCD6IP, MARCHF2, RAB4A, PRKAG2, FAM199X, PFN3, ARVCF, CROCC2, GRPEL1, AGO1, ZNF296, NRN1L, ATP10A, TIGD1, BTF3L4, GNB1, CLDN4, GAL3ST1,
EPHB4, CFI, EAPP, SNX1, NEDD8-MDP1, HEXIM2, EPS15, SYNE1, RBP1, TBC1D2, ELOC, ARHGAP19, AUH, SIPA1L1, ST8SIA1, FBXL20, MIA-RAB4B, UBR1, PTK2, NBEA, CTCF, ZNF225, DHX32, SENP8, CLYBL,
ING4, ADAMTS18, CFAP20DC, ISOC2, RSRC1, ZDHHC12, BICRAL, HLX, TDRD7, SOCS1, GPR107, SHOC1, MYCBP2, PALS1, CSMD3, MC5R, GTF3C2, USP24, FAM234A, RAP1GAP, ZNF772, KAT2B, CPN2, ZAR1, ELK1,
PCDH1, CEP83, GNG13, PIGA, SOD2, SLC27A5, NBPF15, TRIM32, BTBD9, COQ8B, MYH11, KLC1, TEK, CYC1, CDC34, BTBD19, ZNF727, PPP1R13B, WASHC4, SUGP2, ZDHHC9, ZNF500, TJAP1, TRIP11, NBPF12,
HDAC9, PCDH8, CNTNAP5, GINM1, NTHL1, MTA1, HIF1A, AKR1B10, DNAJB4, MED7, MCAM, PRDX2, P2RY1, PSMA8, FNDC3A, SH3BGR, PRRT1, EMILIN2, LOXL2, PAQR4, AHDC1, DNAH14, CDC40, ALYREF, ATAD2B,
CALHM5, MYH9, CNR1, CA13, MBD3, ARMC10, L3MBTL3, CCDC185, ATRIP, RNASEL, MIDEAS, PRR22, RSPH9, CNTROB, BEST1, DAPK2, CCND2, ZNF256, LRRC75B, SLC49A4, SLC25A22, SPMIP8, STX4, FGD4, SLC39A4,
RCOR2, C5orf34, WDFY1, MYL10, FAM8A1, NR2F2, RASGRF2, MAP1A, CADM1, TRAK1, GLE1, CDKN2C, LANCL1, LMTK3, PCDHGB3, HR, KCNH8, SLC45A4, PRR35, CEP295NL, NMRAL1, CRK, PBK, STXBP1, STOML1,
ZFP69B, UGP2, CGRRF1, NKPD1, ATP6V1D, GPN2, HOXC11, TAL1, MCF2L, ANKS1A, ID2, GJB5, NAP1L5, CTNS, ZNF654, TSC22D2, IRS1, ANPEP, VGLL2, C19orf53, SPRR2F, ABCE1, LIPE, LGMN, SLC6A4,
RPS5, SBK3, PPFIA3, SORBS2, MACROH2A1, PAICS, PPP1R21, ATP5F1D, LCN15, RMP64, WDR18, NDRG1, ZNF570, PDCL3, CIRSR, DPP4, TBC1D10C, LEMD2, LTBP2, ZBTB46, ARL6IP1, TRIM6-TRIM34, ASL, ADAMTS2, TMEM179,
ZNF136, SNX11, CSMD1, UBE2W, HAMP, ZNF2, MED16, RANBP3, NSG2, NAE1, TRPC1, FAM171A2, PLEKHH2, NDUFB11, ABTB1, MST1, MEAK7, ADAMTSL1, HSD17B10, CDK8, RPL41, TAF1A, BOLA3, KDM2A, ZNF770,
ZNF565, GAS2L3, ZNF714, KCNJ3, PCGF2, PDCD1LG2, DCAF7, DHX9, SNX33, BRD1, H6PD, GEMIN2, SLC18A3, ABHD17B, ACBD6, SLC13A2, RREB1, NALCN, RASSF5, FRMPD1, DTWD1, DBNDD1, STAM2, H2AC4, TSPO,
ZNF7, PDHA1, POLR2L, UPK2, ATP6V1H, GABRA2, CPED1, ZNF652, GSK3A, COL7A1, GTF2H1, PRR15L, MRPL12, EDEM2, MVD, PTHLH, NOTCH2, LIN52, ADAMTSL3, TMEM258, CXCL11, NXPH3, CEP85L, RGS16, PAM16,
HEBP1, PDAP1, ASAP2, CFAP68, HDGFL2, VPS13C, TOP2B, SCAMP4, HPS6, SF1, CCDC14, PLEKHG6, DIP2A, EFL1, PURG, PPFIBP2, QPRT, CR1L, GAPVD1, TRPC3, ZNF575, PIGU, ADSS2, KCTD10, MDM2,
PHF5A, UGGT2, JCAD, ATRX, CX3CL1, GATD1, CNOT9, MICU2, SNAP25, PSMA5, HAP1, GZF1, SF3A2, UBA7, KRT79, NIPA1, CCDC78, GDF6, FANCA, CFP, POLR2J, CLIP1, SMCHD1, GOLT1B, GTF3C6,
WDR90, CHKB, SACK1D, CYSTM1, DHX34, PHKA2, CCDC68, ZNF549, MIPOL1, TWSG1, SLC2A1, SPSB4, AQP3, PPP1R16B, NME2, ZDHHC7, ITPRIPL2, SLC10A4, HOXC8, RAB6B, MAP2K3, C18orf32, CABLES1, DZANK1, NUP155,
MAGI1, SUGT1, ZNF747, AMZ2, NFYB, NLRX1, ZBTB34, MLNR, MED11, GLRA3, NEU1, CNOT10, TMEM128, ARC, MBD6, CEP89, TGFA, CLGN, DCUN1D5, DIO1, LEKR1, PET117, HDAC3, HSPA1B, FBXL2,
AGO2, WASF1, S100A10, C3orf52, TMEM105, NDN, EPN2, ESRRA, TSTD2, TRPA1, TCHHL1, ULBP3, PDXK, PRRC2B, SAXO4, STYK1, ARL8B, EPHA4, UBE2B, REELD1, MYLK, RRAGA, STK16, MTUS2, TFAM,
AKNAD1, KLHL29, USP48, HTT, LGALSL, ETFBKMT, GRIN3B, OSBPL2, PPP4R1, CASK, TTYH3, PLIN4, RASL11B, CRLF3, PIK3C2G, POLE2, HNRNPA0, TGFBRAP1, ADD3, RAET1L, STRAP, SLC66A1, SLC24A1, USP45, IFNLR1,
KIF4A, MKX, FAT1, FOXO3, PBLD, STIMATE, FFAR2, C1orf50, KAZALD1, SYNJ2BP, LRIG1, EPS8L1, COL6A2, SZT2, MFSD2A, ARL6IP5, LRRC59, MTFP1, B4GALT2, CLEC5A, CH25H, SARNP, MT-CO2, MCM4, ZNF18,
WDR76, HES2, RNF139, BAP1, PJVK, LAX1, ARL6IP4, BDKRB1, LRFN4, TAF1D, ADCY5, PDK3, SMAGP, TUFT1, DNTTIP1, NT5C3B, EMP3, FCGRT, CLCF1, MMP28, GSC, FYN, PRSS8, CCER2, GGCX,
TBKBP1, ELP1, CD320, HSPBP1, DNAJB7, RGR, SETBP1, KATNIP, NDUFS8, SLC6A11, HAND2, GATD3B, BLTP2, LGR4, EEF1A2, SCAND3, OR3A2, NRDC, PTAR1, GOSR2, ATP5PD, STARD6, ACADM, LSM10, PTPRM
